intercellular bridge
Homo sapiens, Harmonizome dataset COMPARTMENTS Text-mining Protein Localization Evidence Scores

A direct connection between the cytoplasm of two cells that is formed following the completion of cleavage furrow ingression during cell division. They are usually present only briefly prior to completion of cytokinesis. However, in some cases, such as the bridges between germ cells during their development, they become stabilised. (Gene Ontology, GO_0045171)

Set type: cellular component
Association: protein-cellular component associations from automated text-mining of biomedical literature
Measurement: association by text-mining

Genes (99):
- TEX14 (testis expressed 14, intercellular bridge forming factor)
- RBM44 (RNA binding motif protein 44)
- ANLN (anillin, actin binding protein)
- KLHL2 (kelch like family member 2)
- PCDHA3 (protocadherin alpha 3)
- CCDC124 (coiled-coil domain containing 124)
- RAB35 (RAB35, member RAS oncogene family)
- KIF23 (kinesin family member 23)
- CEP55 (centrosomal protein 55)
- DPH3 (diphthamide biosynthesis 3)
- DCHS2 (dachsous cadherin-related 2)
- RASGEF1B (RasGEF domain family member 1B)
- AKAP4 (A-kinase anchoring protein 4)
- TSN (translin)
- RAB11FIP3 (RAB11 family interacting protein 3)
- TTLL12 (tubulin tyrosine ligase like 12)
- RACGAP1 (Rac GTPase activating protein 1)
- MOB1B (MOB kinase activator 1B)
- GAS2L3 (growth arrest specific 2 like 3)
- CGGBP1 (CGG triplet repeat binding protein 1)
- MOB1A (MOB kinase activator 1A)
- STRN4 (striatin 4)
- DUSP12 (dual specificity phosphatase 12)
- UPK3A (uroplakin 3A)
- CCT8 (chaperonin containing TCP1 subunit 8)
- S100P (S100 calcium binding protein P)
- DUSP8 (dual specificity phosphatase 8)
- SPAG4 (sperm associated antigen 4)
- CHMP4B (charged multivesicular body protein 4B)
- ARF6 (ARF GTPase 6)
- CCP110 (centriolar coiled-coil protein 110)
- KIF14 (kinesin family member 14)
- GATA3 (GATA binding protein 3)
- ZFYVE26 (zinc finger FYVE-type containing 26)
- TUBD1 (tubulin delta 1)
- UTY (ubiquitously transcribed tetratricopeptide repeat containing, Y-linked)
- CAPZB (capping actin protein of muscle Z-line subunit beta)
- UQCRC1 (ubiquinol-cytochrome c reductase core protein 1)
- MYH14 (myosin heavy chain 14)
- KRT20 (keratin 20)
- SZRD1 (SUZ RNA binding domain containing 1)
- TSG101 (tumor susceptibility 101)
- KRT7 (keratin 7)
- MKKS (MKKS centrosomal shuttling protein)
- MTUS1 (microtubule associated scaffold protein 1)
- SCAMP2 (secretory carrier membrane protein 2)
- PRM1 (protamine 1)
- RIC8A (RIC8 guanine nucleotide exchange factor A)
- MAN2A1 (mannosidase alpha class 2A member 1)
- ANXA11 (annexin A11)
- TUBA1A (tubulin alpha 1a)
- RAB21 (RAB21, member RAS oncogene family)
- MBTPS2 (membrane bound transcription factor peptidase, site 2)
- MINK1 (misshapen like kinase 1)
- ARHGAP4 (Rho GTPase activating protein 4)
- ANTXR2 (ANTXR cell adhesion molecule 2)
- SEPTIN5 (septin 5)
- THBD (thrombomodulin)
- KDM6B (lysine demethylase 6B)
- NEUROG3 (neurogenin 3)
- STRA8 (stimulated by retinoic acid 8)
- GAS2 (growth arrest specific 2)
- ARHGAP1 (Rho GTPase activating protein 1)
- DCSTAMP (dendrocyte expressed seven transmembrane protein)
- CHMP6 (charged multivesicular body protein 6)
- ISCU (iron-sulfur cluster assembly enzyme)
- VPS4A (vacuolar protein sorting 4 homolog A)
- RALA (RAS like proto-oncogene A)
- AURKB (aurora kinase B)
- CETN1 (centrin 1)
- ZHX2 (zinc fingers and homeoboxes 2)
- YES1 (YES proto-oncogene 1, Src family tyrosine kinase)
- ENO2 (enolase 2)
- TNNT1 (troponin T1, slow skeletal type)
- OCRL (OCRL inositol polyphosphate-5-phosphatase)
- AGAP2 (ArfGAP with GTPase domain, ankyrin repeat and PH domain 2)
- ARHGEF12 (Rho guanine nucleotide exchange factor 12)
- ECT2 (epithelial cell transforming 2)
- SIAH1 (siah E3 ubiquitin protein ligase 1)
- STK38 (serine/threonine kinase 38)
- F2R (coagulation factor II thrombin receptor)
- CHMP4A (charged multivesicular body protein 4A)
- CX3CR1 (C-X3-C motif chemokine receptor 1)
- SPAG9 (sperm associated antigen 9)
- BBS2 (Bardet-Biedl syndrome 2)
- CUL3 (cullin 3)
- KRT14 (keratin 14)
- NCAM1 (neural cell adhesion molecule 1)
- RDH11 (retinol dehydrogenase 11)
- SPAM1 (sperm adhesion molecule 1)
- FLNB (filamin B)
- SYP (synaptophysin)
- SPAST (spastin)
- SEPTIN7 (septin 7)
- RIPK4 (receptor interacting serine/threonine kinase 4)
- NAPA (NSF attachment protein alpha)
- CD2AP (CD2 associated protein)
- FLNC (filamin C)
- FLNA (filamin A)
